neuronopathy, distal hereditary motor, type 2D
Homo sapiens, GenCC gene-disease validity submissions

Identifier: MONDO:0014259

Genes (1):
- FBXO38 (F-box protein 38): strong (autosomal dominant, Labcorp Genetics (formerly Invitae)) PMID:24207122 PMID:25207122; moderate (autosomal dominant, PanelApp Australia) PMID:24207122; limited (autosomal recessive, PanelApp Australia) PMID:31420593
